# tetrapyrrole binding (GO:0046906)

Organism: Mus musculus
Source: miEAA, GO Annotations indirect mature

microRNAs (18):
mmu-miR-467g mmu-miR-466l-5p mmu-miR-467f mmu-miR-466e-3p mmu-miR-362-3p mmu-miR-466d-5p mmu-miR-669m-3p mmu-miR-466n-3p mmu-miR-122-5p mmu-miR-669f-3p mmu-miR-466i-3p mmu-miR-466k mmu-miR-466i-5p mmu-miR-466a-3p mmu-miR-466f-3p mmu-miR-297b-3p mmu-miR-466d-3p mmu-miR-329-3p
